# AUUGCAC

Organism: Sus scrofa
Source: miEAA, miRBase Seed family mature

microRNAs (4):
ssc-miR-32, ssc-miR-363, ssc-miR-92a, ssc-miR-92b-3p
